Organism: Mus musculus
Source: miEAA, GO Annotations indirect mature

microRNAs (10):
mmu-miR-1192 mmu-miR-130b-3p mmu-miR-146a-5p mmu-miR-181b-5p mmu-miR-27a-3p mmu-miR-27b-3p mmu-miR-29b-2-5p mmu-miR-466l-3p mmu-miR-495-3p mmu-miR-758-3p

microRNA set: negative regulation of miRNA-mediated gene silencing (GO:0060965)
